Organism: Mus musculus
Source: Alliance of Genome Resources curated wild-type expression
Aspect: anatomical structure

Genes expressed here (20):
- Fhl2 (four and a half LIM domains 2): (TS28, immunohistochemistry) PMID:22461197
- Wnt10a (WNT family member 10A): (TS28, RNA in situ) PMID:38274045
- Homer3 (homer scaffolding protein 3): (TS28, immunohistochemistry) PMID:32070057; (TS27, immunohistochemistry) PMID:32070057
- Nell1 (NEL-like 1): (TS28, immunohistochemistry) PMID:23264108
- Homer1 (homer scaffolding protein 1): (TS27, immunohistochemistry) PMID:32070057; (TS28, immunohistochemistry) PMID:32070057
- Sox2 (SRY (sex determining region Y)-box 2): (TS28, immunohistochemistry) PMID:22835638; (TS28, RNA in situ) PMID:22835638
- Sdc1 (syndecan 1): (TS28, immunohistochemistry) PMID:17608588
- Klf10 (Kruppel-like transcription factor 10): (TS28, immunohistochemistry) PMID:26310138
- Frg1 (FSHD region gene 1): (TS28, RNA in situ) PMID:27234941; (TS28, immunohistochemistry) PMID:27234941
- Homer2 (homer scaffolding protein 2): (TS27, immunohistochemistry) PMID:32070057; (TS28, immunohistochemistry) PMID:32070057
- Postn (periostin, osteoblast specific factor): (TS25, immunohistochemistry) PMID:15386274
- Has3 (hyaluronan synthase 3): (TS28, RNA in situ) PMID:27289075
- Pitx2 (paired-like homeodomain transcription factor 2): (TS27, RNA in situ) PMID:18082678
- Map1lc3a (microtubule-associated protein 1 light chain 3 alpha): (TS28, immunohistochemistry) PMID:23052835
- Itm2a (integral membrane protein 2A): (TS28, RNA in situ) PMID:25079563; (TS28, immunohistochemistry) PMID:25079563
- Ascl5 (achaete-scute family bHLH transcription factor 5): (TS27, immunohistochemistry) PMID:30426815
- Pitx1 (paired-like homeodomain transcription factor 1): (TS27, RNA in situ) PMID:18082678
- Cpne7 (copine VII): (TS28, immunohistochemistry) PMID:30863901
- Axin2 (axin 2): (TS28, knock-in reporter) PMID:19653310
- Sulf1 (sulfatase 1): (TS28, RNA in situ) PMID:22351753

Structure: Hertwig's epithelial root sheath
Identifier: EMAPA:38083
Parent terms: part of enamel organ
